Phenotype: increased RNA level during mitotic G2 phase
Species: Schizosaccharomyces pombe
Database: PomBase single-locus phenotype annotations
Description: A cell phenotype observed in the vegetative growth phase of the life cycle in which the amount of RNA measured in a cell during G2 phase of the mitotic cell cycle is higher than normal. Total RNA or a specific RNA may be affected.
Identifier: FYPO:0006562
Synonyms: increased RNA level during G2 phase of mitotic cell cycle; increased RNA level during mitotic G2 phase during vegetative growth; increased transcript level during mitotic G2 phase
Parent terms: is a increased RNA level during vegetative growth

Genes whose perturbation gives this phenotype (1):
- res1 (MBF transcription factor complex subunit Res1): res1+ (wild_type, Overexpression, transcript expression level) PMID:9303312
